Transcription factor: ZNF525 (zinc finger protein 525)
Species: Homo sapiens
Database: ChEA3 tissue library, muscle
Content: genes co-expressed with the factor in samples of this tissue

Co-expressed genes (300):
ZNF813, ZNF765, STXBP4, FER, WDR89, ZNF611, ZNF766, SLC38A6, PUS7L, CREB1, ZNF773, TMEM260, ZNF345, ZNF426, ZNF717, ZNF529, CNOT2, ZNF28, TCTN2, STK4, TAOK1, ZNF470, USP3, PPIP5K2, MTAP,
ZNF780A, CYP4F11, DNAH14, SBF2, ACSM3, LINC00680, HAUS2, TBCK, TFPI, FAM231D, POFUT3, NBPF9, PTPRVP, DNAJC10, KRABD5, RP11-15B24.5, ZNF761, CHRM5, ZNF225, KIF27, ZNF224, CA5B, ZNF439, CFAP91, RSPRY1,
USP6NL, RP3-454G6.2, GAN, TTC39B, HLA-L, PRDM5, CSNK1G1, CHFR, ZNF490, ZFP82, EIF4E, STPG4, RSU1P2, EFCAB11, CFAP47, FER1L5, DDHD1, WRN, EFHC1, MCM9, ZFP14, SMAD2, TMEM231, GCC2, ZFP30,
ZNF347, CC2D2B, SLC44A3-AS1, RP11-465B22.3, ALPK1, RP11-113D6.10, TPM3P9, DNAAF4, DGCR5, SLC35F4, CCDC90B, DUSP19, DNAL1, UGGT2, RP11-12A20.7, CCDC148, ANKRD18DP, MACC1, CFAP92, ZNF37A, CCDC171, METTL6, SLC35A3, ZNF701, PARP8,
ZNF829, RP11-726G1.1, ZNF486, ZSCAN12, NAPG, OR2A9P, ZNF850, USP33, TBC1D32, TMEM161B, ZNF788P, CECR7, ZNF544, PIK3C3, FAM151B, LCORL, FRG1HP, TUNAR, FBXO24, KCNJ10, TCAM1P, P2RX7, ZNF660, GNB5, TPTE,
RPL23AP82, MTERF1, INTS6, ZNF585B, ZNF284, TOR1AIP2, TPTE2P2, RRN3P1, RP11-353N4.5, GDAP2, CEP152, ZNF124, CNTLN, PHLPP2, ZNF616, NAALADL2, MMS22L, SRGAP2C, RP11-680E19.1, SFT2D2, ZNF562, DNAI4, FLVCR1, ZNF487, RP11-755J8.1,
ZNF667, CEP162, HACE1, CD96, ZNF649, CDKL5, SIGLEC10, RP11-515E23.1, CCDC144BP, CTD-2245F17.3, ZNF121, ZNF81, CDC27, ZNF605, ZNF382, USP8, ZNF37BP, ZC3H12B, ZNF583, LILRB4, BP-21264C1.1, ZNF480, RP11-226E21.4, ZNF891, SNX18P3,
ZNF626, LILRA2, ZNF571, ATM, DNM1P51, TRPM7, RP11-381O7.3, DGKE, RCAN3, ZNF320, PAH, SCD5, AC093642.5, ANKFN1, CTD-2311M21.2, RP11-646I6.3, SLC30A4, ZNF557, ANKEF1, WHAMMP3, ZNF200, GXYLT1P4, IRAK1BP1, PRDM7, GOLGA2P11,
THUMPD1, ST8SIA1, ZBTB35, ALG10B, CSNK1A1, ALG11, CASP8, TPTEP1, MAGI2, CHMP1B2P, POLR1HASP, RANBP17, TEX9, OAZ3, IL1RAP, IQUB, RGSL1, HSD17B2, CR848007.2, MOSPD2, ANKRD18B, PRIM2, FAM217A, SAMD3, SCLT1,
ULK4, RPGRIP1L, RP11-124L9.2, SLC35A5, RAD51B, RP11-203I2.2, OCLN, TRPM3, MINDY2, FAM111B, IQCF3, SETMAR, RP11-308D16.2, SUZ12P1, LASP1NB, ZC3H14, UTS2B, GLYATL1, ZNF43, CLN5, CFL1P1, ZNF675, SPEF2, PEAK1, FBXO22,
PATL2, TYW5, SAXO2, FAM120C, DDX18, ERVFRD-1, APPBP2, RP11-249L12.1, DNAJB14, PDP2, TSGA13, CCDC144A, B4GALNT2, RNASEL, RP11-507M3.1, AQR, NEGR1, ZNF8, SCG3, BET1, CEP43, INTU, SERTAD4BP, DYDC2, QTRT2,
CCDC180, S100PBP, ANKRD36B, TPK1, AC005281.1, SPTLC3, TMEM68, GCSAML, PGBD2, ERCC4, PFN1P2, TRIM4, KCNMB3, TIGD1, SRD5A1, SULT1C5P, SMIM31, ODF2L, RP11-128B16.5, THADA, ZNF322, MRPL42, CTDSPL2, ZNF677, CC2D2A
